Organism: Gallus gallus
Source: Gene Ontology annotations
Aspect: biological process
Evidence codes: IEA electronic annotation

Genes annotated directly (1):
- TOP3A (topoisomerase (DNA) III alpha): involved in, IEA

Further genes annotated to more specific terms (11):
- DNA2 (DNA replication helicase/nuclease 2)
- ENDOG (endonuclease G)
- LIG3 (DNA ligase 3)
- MGME1
- POLG (DNA polymerase gamma, catalytic subunit)
- POLG2 (DNA polymerase gamma 2, accessory subunit)
- PRIMPOL (primase and DNA directed polymerase)
- RNASEH1 (ribonuclease H1)
- RRM1 (ribonucleotide reductase catalytic subunit M1)
- RRM2B (ribonucleotide reductase regulatory TP53 inducible subunit M2B)
- TWNK (twinkle mtDNA helicase)

GO term: mitochondrial DNA metabolic process
The chemical reactions and pathways involving mitochondrial DNA.
Identifier: GO:0032042
Synonyms: mitochondrial DNA metabolism; mtDNA metabolic process; mtDNA metabolism
Parent terms: is a DNA metabolic process
Child terms with annotated genes: mitochondrial DNA replication (9); mitochondrial DNA catabolic process (1); mitochondrial DNA repair (4)
